high voltage-gated calcium channel activity (GO:0008331)
Danio rerio, FishEnrichr library GO Molecular Function 2018

Set type: genes annotated to a Gene Ontology molecular function

Genes (15):
- cacna1fb (calcium voltage-gated channel subunit alpha1 Fb)
- cacna1fa (calcium voltage-gated channel subunit alpha1 Fa)
- cacna1sb (calcium voltage-gated channel subunit alpha1 Sb)
- cacna1db (calcium voltage-gated channel subunit alpha1 Db)
- cacnb2b (calcium voltage-gated channel auxiliary subunit beta 2b)
- cacnb2a (calcium voltage-gated channel auxiliary subunit beta 2a)
- cacnb3b (calcium voltage-gated channel auxiliary subunit beta 3b)
- cacnb4b (calcium voltage-gated channel auxiliary subunit beta 4b)
- cacna1sa (calcium voltage-gated channel subunit alpha1 Sa)
- cacnb4a (calcium voltage-gated channel auxiliary subunit beta 4a)
- cacnb1 (calcium voltage-gated channel auxiliary subunit beta 1)
- cacna1c (calcium voltage-gated channel subunit alpha1 C)
- cacnb3a (calcium voltage-gated channel auxiliary subunit beta 3a)
- cacna1da (calcium voltage-gated channel subunit alpha1 Da)
- cacna1ab (calcium voltage-gated channel subunit alpha1 Ab)
